Organism: Homo sapiens
Source: Enrichr library PFOCR Pathways 2023
Set type: genes read from a pathway figure of a published paper
Resource: https://pfocr.wikipathways.org/

Genes (9):
BCR, BLNK, BTK, CD19, CD22, CD81, DAO, LYN, SYK

Gene list: PMC4148370 F2
Study: PMC4148370
